1-Butanol
Homo sapiens, Harmonizome dataset HMDB Metabolites of Enzymes

Link: http://www.hmdb.ca/metabolites/HMDB04327
Set type: metabolite
Association: protein-metabolite associations by manual literature curation
Measurement: association by literature curation

Genes (34):
- ACP2 (acid phosphatase 2, lysosomal)
- ACP4 (acid phosphatase 4)
- ACP5 (acid phosphatase 5, tartrate resistant)
- ADH1A (alcohol dehydrogenase 1A (class I), alpha polypeptide)
- ADH1B (alcohol dehydrogenase 1B (class I), beta polypeptide)
- ADH4 (alcohol dehydrogenase 4 (class II), pi polypeptide)
- ADH6 (alcohol dehydrogenase 6 (class V))
- ADHFE1 (alcohol dehydrogenase iron containing 1)
- AKR1A1 (aldo-keto reductase family 1 member A1)
- ALDH1B1 (aldehyde dehydrogenase 1 family member B1)
- ALPG (alkaline phosphatase, germ cell)
- ALPI (alkaline phosphatase, intestinal)
- ALPL (alkaline phosphatase, biomineralization associated)
- AWAT2 (acyl-CoA wax alcohol acyltransferase 2)
- CES5A (carboxylesterase 5A)
- FAR2 (fatty acyl-CoA reductase 2)
- FUCA2 (alpha-L-fucosidase 2)
- GUSB (glucuronidase beta)
- KL (klotho)
- LRAT (lecithin retinol acyltransferase)
- MECR (mitochondrial trans-2-enoyl-CoA reductase)
- NR1I3 (nuclear receptor subfamily 1 group I member 3)
- PON1 (paraoxonase 1)
- PON2 (paraoxonase 2)
- PON3 (paraoxonase 3)
- PTGR3 (prostaglandin reductase 3)
- PXYLP1 (2-phosphoxylose phosphatase 1)
- RDH13 (retinol dehydrogenase 13)
- RTN4IP1 (reticulon 4 interacting protein 1)
- SORD (sorbitol dehydrogenase)
- SULT2B1 (sulfotransferase family 2B member 1)
- TP53I3 (tumor protein p53 inducible protein 3)
- VAT1 (vesicle amine transport 1)
- VAT1L (vesicle amine transport 1 like)
